Organism: Caenorhabditis elegans
Source: Gene Ontology annotations
Aspect: molecular function
Evidence codes: IBA biological aspect of ancestor

Genes annotated directly: enables, IBA (4):
- C05C10.2 (DNA2/NAM7 helicase-like C-terminal domain-containing protein;putative ATP-dependent helicase C05C10.2)
- eri-7 (Enhanced RNAI (RNA interference))
- hzl-1 (DNA2/NAM7 helicase-like C-terminal domain-containing protein)
- Y106G6D.5 (Helicase ATP-binding domain-containing protein)

GO term: transcription termination site sequence-specific DNA binding
Binding to a sequence of DNA that promotes termination by RNA polymerase. The transcribed region might be described as a gene, cistron, or operon.
Identifier: GO:0001147
Parent terms: is a transcription cis-regulatory region binding
